Other disorders of cervical region
Homo sapiens, Enrichr library PheWeb 2019

Set type: genes mapped to variants associated with a trait
Resource: http://pheweb.sph.umich.edu/

Genes (10):
FTO, HDAC4, SEMA3A, CNTN5, SYNPR, CADPS, C4orf33, AGBL1, TP53AIP1, WWOX
